# Rifampicin

Organism: Homo sapiens
Source: Enrichr library IDG Drug Targets 2022
Set type: protein targets of a drug or compound
Resource: https://drugcentral.org/

Genes (10):
ABCB11, ALOX15, CASP1, CYP51A1, GSTO1, INHA, NR1I2, SLCO1A2, SLCO1B1, SLCO1B3
